Organism: Homo sapiens
Source: Harmonizome dataset CTD Gene-Chemical Interactions
Set type: chemical
Association: gene-chemical associations by manual literature curation
Measurement: association by literature curation

Genes (19):
- AIFM1 (apoptosis inducing factor mitochondria associated 1)
- BAX (BCL2 associated X, apoptosis regulator)
- BID (BH3 interacting domain death agonist)
- BIRC5 (baculoviral IAP repeat containing 5)
- CASP3 (caspase 3)
- CASP8 (caspase 8)
- CASP9 (caspase 9)
- CYCS (cytochrome c, somatic)
- DNM1L (dynamin 1L)
- FAS (Fas cell surface death receptor)
- NFKB1 (nuclear factor kappa B subunit 1)
- NFKBIA (NFKB inhibitor alpha)
- NOS2 (nitric oxide synthase 2)
- PARP1 (poly(ADP-ribose) polymerase 1)
- RELA (RELA proto-oncogene, NF-kB subunit)
- STAT3 (signal transducer and activator of transcription 3)
- TNFRSF10A (TNF receptor superfamily member 10a)
- TNFRSF10B (TNF receptor superfamily member 10b)
- TNFRSF1A (TNF receptor superfamily member 1A)

Set: 2'-(4-chlorophenyl)-3-(4-chlorophenylidene)-5,10-dimethyl-12-methylene-decahydro-1,2-(1',3'-dioxocyclopenta(c))azuleno(4,5-b)furan-4,11-dione
Link: http://ctdbase.org/detail.go?type=chem&acc=C562254
